Disease: primary ciliary dyskinesia 50
Species: Drosophila melanogaster
Database: Alliance of Genome Resources disease annotations
Description: A primary ciliary dyskinesia characterized by chronic sinusitis, bronchitis, and male infertility with markedly reduced progressive motility and multiple morphologic abnormalities of the flagella resulting from defects or loss of the inner dynein arms of the sperm flagella that has material basis in homozygous or compound heterozygous mutation in the DNAH7 gene on chromosome 2q32.
Identifier: DOID:0070763
Synonyms: CILD50; DNAH7-related condition
Parent terms: is a autosomal recessive disease; is a primary ciliary dyskinesia
Evidence codes: IEA electronic annotation

Associated genes (1):
- Dhc36C (Dynein heavy chain at 36C): implicated via orthology, IEA based on DNAH7 (Hsa)
